# Canonical NF-kappaB pathway

Organism: Rattus norvegicus
Source: NCI-Nature Pathway Interaction Database, Enrichment Map gene sets
Note: members projected from human orthologs

Genes (21):
- Atm (ATM serine/threonine kinase)
- Bcl10 (BCL10, immune signaling adaptor)
- Birc2 (baculoviral IAP repeat-containing 2)
- Btrc (beta-transducin repeat containing E3 ubiquitin protein ligase)
- Chuk (component of inhibitor of nuclear factor kappa B kinase complex)
- Cyld (CYLD lysine 63 deubiquitinase)
- Erc1 (ELKS/RAB6-interacting/CAST family member 1)
- Ikbkb (inhibitor of nuclear factor kappa B kinase subunit beta)
- Ikbkg (inhibitor of nuclear factor kappa B kinase regulatory subunit gamma)
- Malt1 (MALT1 paracaspase)
- Nfkb1 (nuclear factor kappa B subunit 1)
- Nfkbia (NFKB inhibitor alpha)
- Prkca (protein kinase C, alpha)
- Ran (RAN, member RAS oncogene family)
- Rela (RELA proto-oncogene, NF-kB subunit)
- Ripk2 (receptor-interacting serine-threonine kinase 2)
- Tnf (tumor necrosis factor)
- Tnfrsf1a (TNF receptor superfamily member 1A)
- Traf6 (TNF receptor associated factor 6)
- Ube2d3 (ubiquitin-conjugating enzyme E2D 3)
- Xpo1 (exportin 1)
